myelination in peripheral nervous system
Danio rerio, Gene Ontology annotations

The process in which neuronal axons and dendrites become coated with a segmented lipid-rich sheath (myelin) to enable faster and more energetically efficient conduction of electrical impulses. The sheath is formed by the cell membranes of Schwann cells in the peripheral nervous system. Adjacent myelin segments are separated by a non-myelinated stretch of axon called a node of Ranvier.

Identifier: GO:0022011
Synonyms: peripheral nervous system myelination
Parent terms: is a peripheral nervous system axon ensheathment; is a myelination; part of Schwann cell development
Child terms with annotated genes: peripheral nervous system myelin maintenance (2)
Aspect: biological process
Evidence codes: IBA biological aspect of ancestor; IGI genetic interaction; IMP mutant phenotype; ISS sequence or structural similarity

Genes annotated directly (8):
- adcy6a (adenylate cyclase 6a): acts upstream of or within, IGI with ZFIN:ZDB-MRPHLNO-140502-1, ZFIN:ZDB-MRPHLNO-140502-2 PMID:24319099
- adcy6b (adenylate cyclase 6b): acts upstream of or within, IGI with ZFIN:ZDB-MRPHLNO-140502-1, ZFIN:ZDB-MRPHLNO-140502-2 PMID:24319099
- adgrg6 (adhesion G protein-coupled receptor G6): involved in, IMP PMID:31924782; ISS; IBA
- chd7 (chromodomain helicase DNA binding protein 7): acts upstream of or within, IGI with ZFIN:ZDB-MRPHLNO-051220-4, ZFIN:ZDB-MRPHLNO-170208-2 PMID:27418670; IGI with ZFIN:ZDB-MRPHLNO-170208-2, ZFIN:ZDB-MRPHLNO-170208-3 PMID:27418670; IMP PMID:27418670
- dock1 (dedicator of cytokinesis 1): acts upstream of or within, IMP PMID:30089513
- il7r (interleukin 7 receptor): acts upstream of or within, IMP PMID:28415697
- lama2 (laminin subunit alpha 2): acts upstream of or within, IGI with ZFIN:ZDB-GENO-090917-2, ZFIN:ZDB-MRPHLNO-060119-5 PMID:25695270
- pard3ab (par-3 family cell polarity regulator alpha, b): acts upstream of or within, IMP PMID:22128191

Shown not to apply (1):
- pard3ab : acts upstream of or within, IMP PMID:25130183

Further genes annotated to more specific terms (1):
- adgrg1 (adhesion G protein-coupled receptor G1)
